# SLC35E3

Organism: Homo sapiens
Source: miEAA, NPInter precursor

microRNAs (2):
- hsa-mir-29c
- hsa-mir-6838
